# fatty acid beta-oxidation using acyl-CoA oxidase

Organism: Bos taurus
Source: Gene Ontology annotations
Aspect: biological process
Evidence codes: IBA biological aspect of ancestor; IEA electronic annotation

A fatty acid beta-oxidation pathway in which the initial step, which converts an acyl-CoA to a trans-2-enoyl-CoA, is catalyzed by acyl-CoA oxidase; the electrons removed by oxidation pass directly to oxygen and produce hydrogen peroxide, which is cleaved by peroxisomal catalases. Fatty acid beta-oxidation begins with the addition of coenzyme A to a fatty acid, and ends when only two or three carbons remain (as acetyl-CoA or propionyl-CoA respectively).

Genes annotated directly (2):
- ACOXL (acyl-CoA oxidase like): involved in, IBA
- ACOX1 (acyl-CoA oxidase 1): involved in, IEA; IBA

Genes annotated directly: involved in, IEA (5):
ACOX2, ACOX3, CRAT, EHHADH, HSD17B4

Identifier: GO:0033540
Parent terms: is a fatty acid beta-oxidation
